# P35226 (part 8 of 11)

Organism: Homo sapiens
Source: GTRD 20.06
Method: at least one ChIP-seq meta-cluster of the factor in the promoter, -1000 to +100 bp from the transcription start site

Bound genes, continued:
STAG3L4, SIRT3, ZPLD2P, ENSG00000268784, TMEM30A-DT, FERD3L, BLTP3A, ANP32E, ENSG00000260624, PLAT, ENSG00000225851, PLB1, TRMT44, MIR206, ENSG00000227352, MIR4479, CTH, TP53INP2, ALG8, ENSG00000253330, COBLL1, ENSG00000183514, ENSG00000235108, WDR70, SH3PXD2A,
ENSG00000259257, LAMC1, AC010976.1, PTMS, ENSG00000270132, ENSG00000279093, GLP2R, EML6, RPL35AP14, GS1-204I12.4, MIR5088, MIR486-1, MMS22L, OR2L8, TMEFF2, HERPUD2, AC073842.1, RN7SL167P, CDYL, STX6, TINCR, AJ009632.1, PSMA8, PRKAG3, ENSG00000240246,
NAPG, HOPX, RN7SL798P, ENSG00000246877, IGHJ1P, AC021549.1, CDAN1, UBE2E2-DT, COX8C, CNTNAP5-DT, ODF4, EP400P1, NDUFV3, NME1, MIR142HG, CCNP, ZFYVE28, RNF114, AC005726.5, AC104170.2, GAS5, ENSG00000279430, RNU6-111P, ENSG00000276309, MFSD8,
AC093382.1, GUSBP5, CSMD2, CFAP36, NOC3L, ENSG00000279033, C1QTNF9B, ARAP3, LMAN1L, SDHA, EIF6, ENSG00000230118, VPS35, IKZF4, KCNE5, KRT26, MIR454, KDM7A, GMCL1, BRIX1P1, LINC01567, LOC100419700, RUSC1-AS1, DAPP1, LINC01856,
RNA5SP64, ATF3, CDIPTOSP, BCYRN1, DHCR7-DT, ENSG00000224897, PNRC1, CYP51A1-AS1, AP3M2, COMMD1, RNF32, MIR3609, LCE4A, ZBTB26, KLHL27, ENSG00000223528, INPP4A, DARS1-AS1, LRRN3, GYG1P1, ALK, TMEM263-DT, Z98752.4, IL23R, CPN1,
SMPD4P1, ISM1, LOC124907978, AC005034.2, LOC101927690, RNA5SP77, AC009090.1, ENSG00000234925, AC091965.1, PGP, HHAT, AC026741.1, GGH, ZNF611, JTB, LIPC, ENSG00000250441, RPPH1, AC021979.2, RNU4-73P, LOC124903590, ENSG00000215878, TASP1, RNU6-399P, AC093904.1,
ZNF8-DT, EPN1, ENSG00000233010, PFKFB3-AS1, ENSG00000188002, SPMIP5, AC006027.1, AC009118.2, CYP4B1, BOD1, FLJ13224, ENSG00000236491, TBK1, NME8, RPL10AP2, STRN4, ENSG00000235901, MAP3K5, AL645941.3, AC008742.1, ACTR8, PRUNE1, HIF1AP1, ENSG00000269961, AQP5-AS1,
AC004771.3, TCAF1, ENSG00000203441, AP005329.2, PHLDB1, AC027031.2, ENSG00000232229, CSGALNACT1, ENSG00000229435, FAM47E-STBD1, MYCBP2-AS1, ENSG00000270654, PRXL2B, MIR1915HG, PPM1H, EFCAB6, LINC02279, RPL23P5, ENSG00000260927, ENSG00000259099, C1QTNF3, FASN, SOX6, PAM, ENSG00000271086,
WWP2, ARPP19, AC090517.2, KRTAP10-10, MT-RNR1, ENSG00000273796, ENSG00000250602, MAP2K5, FBXO21, KIF15, CIMIP2B, SLC25A35, ENSG00000256518, VPS26C, MAN1B1-DT, FGR, ATF7IP2, KCNQ1-AS1, LOC124902847, TSLIG1, ENSG00000223890, TNFRSF10B, CHFR, CCN5, MAT2A,
ENSG00000227482, BCKDHA, CPPED1, ENSG00000264070, LY6G5C, AZIN2, LENG1, LOC100420424, TCP1P2, ENSG00000249319, ATXN8OS, PPM1L, GAL3ST1, COX6B2, SNORD115-19, ENSG00000235182, CDH4, MIR3125, ENSG00000252204, ANKRD52, HMGB1P11, RPL23AP71, RAB4A-AS1, ENSG00000237722, FKBPL,
TRMT1L, FAM13B, ENSG00000267063, SLC7A6OS, RN7SL846P, STXBP6, ZNF225, WDR49, ENSG00000249209, LINC01162, NCKAP5-AS2, FDXR, AL356481.2, UBC, ENSG00000201533, CALN1, DAXX, RNU6-246P, CLDN3, ENSG00000263798, BNIP3P25, ENSG00000230964, RFTN1, OR4K3, AC009163.4,
CERCAM, PPP1R2B, Z99916.3, LOC100419515, CHRNE, ANKRD13B, ENSG00000230681, RPL37, HSPB3, AL031651.1, MIR187, TMEM229B, ENSG00000280161, SEC23A, SRA1, ENSG00000260641, KIAA1671, HM13-IT1, KLK8, ENSG00000233858, MLYCD, RARS1, RFC3P1, NR2E1, GCA,
ENSG00000265179, ENSG00000274884, LCE3C, JRKL, NLGN1, ASB16, LINC02734, HSPD1P7, ZNF692, NIPAL1, ENSG00000235237, MTCH2P3, AGGF1P6, SGO2, LINC00857, AP000426.1, HTR1B, PARP10, FUBP1, SNORD60, NFKBIZ, ENSG00000213604, ENSG00000267014, ARID5B, AGTPBP1,
ENSG00000279236, RNU6-793P, RNF135, MTMR11, LOC124902815, RSAD1, ENSG00000233902, EIF4G2, UBE2L6, PIP4P1, SPCS3, ENSG00000273352, ZNF775-AS1, ENSG00000233383, HSPA2-AS1, RNA5SP263, NUMA1, ENSG00000280248, LINC01805, RASSF10, STK11, ASPHD2, CRLF3, SPATA41, LOC100131496,
TUBGCP3, RET, EEF1A2, TSPYL1, AC016831.5, RGPD2, TMEM178B, AC011754.1, ENSG00000250322, DOK7, TRIP13, ENSG00000260526, DNAJB6, TG, RNU6-938P, EWSR1, ZNF132, WDFY2, SMIM20, AC027279.2, ENSG00000255267, MREG, DRC9, ENSG00000222386, ATP2B1,
GFPT1, SLC22A6, FRMD3-AS1, KPNA2P1, ENSG00000267590, EGFR-AS1, MIR3667HG, CAPN1, SCYL2P1, DENND3-AS1, BPIFB4, ENSG00000259020, C19orf47, ENSG00000253975, HIPK4, AC125494.1, WDR11-DT, LOC124906145, ENSG00000256615, AC067930.1, ENSG00000271040, ENSG00000251549, PLS1, LINC00710, SACS,
NAPGP1, LINC00251, AC114550.2, GTF2H1, ENSG00000237419, DGKZ, RN7SL842P, RNF146, ENSG00000244193, ENSG00000257839, CDC42EP3, DSTN, AL353150.1, HOXA11-AS, PLIN4, PTS, BCL2L13, RNU6-673P, LINC02133, AC010336.6, TUBAP14, LOC100421751, AC011933.2, ENSG00000258691, ENSG00000280429,
CDH11, LINC02620, PHOSPHO2, TOR1AIP1, MIR640, RPL10P18, ZCCHC14, KRTAP3-1, UBP1, AL008723.1, DSG2, ENSG00000258955, ZNF317P1, P3H3, EAPP, IGFBP1, PET117, ENSG00000233020, PRRG4, HMGA2, ENSG00000258615, ATP6V1E2, TIGD4, LINC01985, PDS5A,
ASGR2, LRTM2, PRKACA, ENSG00000238290, SLC25A6P1, ENSG00000254893, SH3BP2, IGF2BP2, SLC3A2, LINC00539, ENSG00000273252, PREB, DIAPH1-AS1, ZNF346, PYROXD1, AGPS, BX470209.1, ENSG00000264772, MRPL19, BAX, EEF1G, LINC01686, LOC340512, RNU1-14P, ENSG00000239405,
RNU5F-4P, BCL9L, ENSG00000239408, GTF3C4, TP53TG5, EPHB1, MIR3665, ARMC8, AC083841.3, GDNF, FAM181B, ENSG00000271284, BAG3, ENSG00000233246, RNA5SP139, IGSF21, ENSG00000259339, ANKMY1, AL513211.1, ENSG00000225638, TBC1D8, LINC00240, MYEF2, ATAD5, ENSG00000258384,
TIPIN, ENSG00000270917, ENSG00000253617, AC009148.1, ENSG00000255444, NEUROD2, ENSG00000215353, TNS3, AC011897.1, ENSG00000264881, ABHD17B, ENSG00000260219, RN7SL868P, SLC29A2, DUSP4, LINC03095, ENSG00000234233, ENSG00000234478, SLC25A5P5, DCPH1, ENSG00000255486, RNU6-847P, LINC00861, AC005920.1, NUDT11,
AP002761.4, PDCL, ENSG00000260101, AC008667.3, ZMYM6, ENSG00000254199, CD79A, ENSG00000269945, ENSG00000251735, ENSG00000261072, HK2-DT, DTD1, AC010223.1, ENSG00000254974, SLC25A5, AC092067.1, RNU5F-3P, TASL, TRMT112P2, LRRC8B, FAM78B, FASTKD5, ENSG00000139323, BIRC3, MIR124-2,
RNA5SP387, BX539320.1, SLC19A1, LINC00668, ZNF430, MIR154, RBM17, DNAJC10, VHL, KRT20, ENSG00000254590, ENSG00000255409, HOMER3, ENSG00000238150, RN7SL551P, TSPOAP1-AS1, PTPMT1, ENSG00000224620, ENSG00000259910, IGBP1, AL133467.2, PDCL3, SSBP3, GFER, LPGAT1,
YLPM1, LOC124900517, ENSG00000283310, ENSG00000231531, FZD10-AS1, SUB1, ACBD3, VPS51P13, ENSG00000253383, FBXO17, SYMPK, NARF-AS2, LOC100421646, SLC5A10, LRRC8E, PAX9, MIR6888, TTC12, PRR36, LINC02709, CEP63, GAD2, ENSG00000279379, IL18R1, TNNI1,
KIF5B, AL590822.1, LINC02684, LOC100996660, DAO, ENSG00000226059, LOC105378933, PPP1R7, PUSL1, CNBD2, CDK5R2, PIP5K1A, RNU6-755P, ERICH6, LOC105374796, RN7SL473P, HMG20A, DDIT4, WDR59, LOC105370103, APTX, ENAH, RAD21-AS1, AC073288.2, RNA5SP437,
ATXN1L, ZNF30, BBS1, AC008877.1, SPAG1, ENSG00000255679, AC106744.1, SLC16A2, BMP8B, RPSAP25, LOC100421787, RNU6-44P, RN7SL461P, ENSG00000272443, RNU6-729P, IGHV3-65, CDCP1, GOLGA6A, ENSG00000280485, SEC24C, MPV17, STXBP1, LMBR1L, CGB7, ENSG00000261424,
AL359091.3, RPS2, ENSG00000106540, ENSG00000278898, AC108134.2, CD37, RN7SL319P, ENSG00000225355, CRLF2, ZSWIM3, LOC127814295, ENSG00000268643, RPRML, SHLD2, LINC01149, CEP135, WSB1, LOC124906142, SCARNA7, RNF222, ENSG00000226766, RPL7P3, FOXD1, CLTCL1, AC018521.2,
DNAJC18, ENSG00000228437, CD63, NADK, COPA, MMP17, SULF2, ENSG00000251624, AP001442.1, LOC101927657, TLCD4, ASB7, FCGR1A, ENSG00000226949, FOXD2, ATP6V1D, AC105345.1, NMT1, MIR548AV, GALP, ENSG00000271600, DLG3, MKRN7P, CCN6, LRRC41,
ZNF594, LINC02889, RNU6-1013P, ARNT2-AS3, LINC01992, MGAT5, ZNF512, ARG2, ENSG00000267384, MIR4734, ENSG00000255104, LOC107985028, ELMO2, ENSG00000253346, ENSG00000280340, RASGRP2, STRIP2, LOC105372710, LINC00928, ATIC, LOC124900275, GALM, STEAP4, ENSG00000271192, AC116021.1,
ENSG00000248155, RAMP1, NMNAT3, SETD1A, MIR4477A, ENSG00000250667, BOLL, ROCK1P1, YBEY, TTYH2, OSBP2, COXFA4L2, POLR2L, CCDC102B, LINC02747, ENSG00000237580, RN7SL394P, NPPC, ENSG00000280326, HMOX1, GDPD1, LOC101927344, UFC1, PGGHG, LINC02891,
CDCA7P1, HCN4, CDH5, PPIAP51, ENSG00000227840, CCDC198, CA4, LINC01446, PDGFA, ZNF280A, UGDH-AS1, MGAT4D, CAB39P1, COX4I1, OTOF, DAB1, PRDM10, ALDH1A1, GATA6-AS1, TRMT112, AC016405.1, SNORD38B, FAM174A, OR6C65, AP000365.1,
ENSG00000258591, CHST8, RHOT2, ENSG00000270924, ENSG00000186854, XRCC6, COMMD5, ENSG00000251467, USP40, RN7SL246P, NACC2, COA5, RPS2P8, LNCATV, LRRC30, ELOBP2, TCEANC2, IRGQ, CDK5R1, TMEM273, ENSG00000230212, COQ10B, CCDC194, LINC02357, ASB6,
MRPL20, STAT5B, AC245100.1, AMPH, HES4, RGS9BP, AP001180.2, LINC02617, ADAM23, UBE2E1, ZNRF2, G6PD, MRPS6, DNAJA3, ENSG00000189423, RNF225, ERVH48-1, AL773545.1, KLHL40, RN7SKP168, FNTB, RNA5SP237, ORC3, RNU6-1232P, LINC01566,
ENSG00000258810, NDRG2, AC244517.11, SVIL, CEMIP, BIRC6-AS2, LILRB3, FUT9, ASCC1, RUNDC1, PPFIA3, AC126696.1, SNAI2, RNASE11-AS1, ATP2A2, AP005264.4, ENSG00000255270, ZBTB7A, POGLUT3, TBC1D14, CXCL12, ENSG00000270591, CDCA5, NEUROD4, AL162412.1,
AL137027.1, DRG2, ENSG00000215482, ADAT1, ZNF672, IL9, RN7SL200P, C4orf50, SYNE3, ACTL6B, MAP2K7, PRXL2A, MYO18B, TCF21, MIR329-1, AF129408.1, TRIM37, LIMD1, RNA5SP97, UGT8, TBC1D22A, AP3S2, FTCD, ENSG00000283265, GTF2H3,
ENSG00000253840, KRABD2, ARHGEF4, AC005606.2, OR8H3, ENSG00000235988, ENSG00000241825, AL357140.2, WAC, AC100793.2, AP000941.1, DMRTC2, DUOX2, ENSG00000250080, AP003555.2, WNT5B, RN7SL14P, EIF2S2, KIR3DL1, ENSG00000258463, PPHLN1, AC004053.1, RNU6-1095P, C1orf226, GET1,
BCORL1, ENSG00000268357, RALGDS, ENSG00000229291, ARID4B, CR2, ENSG00000229497, ENSG00000259734, SNORD117, LINC03015, BRD8, ZNF682, OR6B3, MIR128-2, ENSG00000280890, DCP1A, NOTCH1, ENSG00000267318, COG3, RNU6-1018P, RN7SKP21, ENSG00000280239, FARS2-AS1, SYT8, FRG2MP,
ENSG00000274235, PBX3, CFLAR, AC012254.3, CATSPERD, ENSG00000239332, PRKAR2A-AS1, AL592211.1, SMARCE1P7, NKX2-1, ZNF446, KLF10, TSEN54, C1orf174, IDS, ZNF790-AS1, ZFAS1, MIR6500, ARID1B, CBARP, CAPN1-AS1, LOXL2, UBL7-DT, ENSG00000250272, ENSG00000253794,
SCAF4, ZNF439, OLFM1, ENSG00000258960, MACROD2, EVPL, TEAD1-AS1, AC023946.1, VENTX, CCAR1, NUP35, CTPS1, COL9A1, WRNIP1, ENSG00000233008, ENSG00000259707, ENSG00000245552, AC092422.1, IFNGR2, TOE1, OGG1, RPL31P51, ENSG00000249779, RIMKLA, STARD3NL,
LOC124906346, SMIM29-AS1, PIDD1, EFHC2, RNU1-72P, RILP, LOC124900372, RPL7AP24, HES1, AL591623.1, ANO4, RND2, SNORD86, TRIM2, USO1, LETMD1, AC100871.2, SH2D2A, ENSG00000223503, EIF1P5, ENSG00000268173, WFDC12, MCCC1, ENSG00000282527, SWSAP1,
THSD7B, LEPROT, TRANK1, LCMT1-AS2, ENSG00000228095, ADD3-AS1, HLA-DMA, ENSG00000223416, PCP4, PSMA4, PRSS35, FER1L5, GPBAR1, LINC01486, CT75, SUGP1, AC125257.2, C1orf159, KLB, MNAT1, BRAT1, AP005121.2, ENSG00000274730, LOC124903416, ENSG00000267404,
HAP1, LINC01613, SNHG7, HMGN1P17, SYT14, ENSG00000093100, LINC01962, ENSG00000248828, MMP14, TAF5, SFMBT1, ENSG00000199480, ENSG00000219784, MAGI2-AS3, GHDC, LOC105370532, ID2, LINC02662, FOXB1, LYNX1, AC104184.1, ENSG00000235101, ENSG00000270896, LINC00474, SLC6A2,
MIR5681A, AL445309.1, CAMK1D, SLFNL1, TRAF6, RAB30-DT, DND1, MRPL51, THPO, SMC1A, CPLX1, H3-4, HAUS5, ENSG00000213148, SNORA31B, CACTIN-AS1, TRIM31, SNAPIN, MT2A, HOXD11, CMAS, KANK3, ZNF737, SERF2, LOC105374974,
ACTR3, CNN1, RAET1L, PBX2, MIR429, LINC02716, TNKS2-DT, ENSG00000230444, AC067817.1, ENSG00000225123, CAP1, ENSG00000237861, ENSG00000257126, JPX, ARL3, AC011495.3, RNA5SP429, NECTIN3, MT-TS1, ENSG00000279970, ENSG00000270549, SLC12A3, RSPH1, ENSG00000238220, ZBED1,
LINC01837, GNAL, ENSG00000273472, MIR6726, AC027688.2, MGA, PLEKHF2, LOC105370887, LOC101928952, ZNF300, LINC01366, ERMAP, FOXL1, ENSG00000279212, ZKSCAN4, ENSG00000244585, RBBP7, RAET1M, MIR4729, RN7SKP10, ENSG00000277828, RPL31P16, PTPRF, IL20, ARHGEF18,
AC025754.1, LINC01888, ENSG00000212127, AC108673.3, KAT6A, ATP11C, RN7SL783P, ENSG00000241499, GLIS3, ENSG00000237004, MIR8052, BTF3L4, DPP6, ADAM19, METTL15, AC091027.1, HGH1, ENSG00000258569, LOC729732, ACP2, PLPP2, UGT1A6, AC010641.1, SPAG6, IQSEC3,
HGD, AC020891.3, DGKG, LOC100419977, PECR, SCN4A, GAS6-DT, ENSG00000227295, RN7SL566P, AEN, DDX5P1, ENSG00000261067, IFIH1, LOC100271832, ZNF746, ENSG00000214433, LOC124900203, TKFC, ENSG00000247735, ZNF521, AC009088.2, ENSG00000177173, WASF1, SLC9B1, SRPK2P1,
C16orf86, CPN2, ARL1, CYP1D1P, LTV1, UXT-AS1, NPHP3, PHYKPL, ENSG00000275675, PINX1, OR10J6P, RNA5SP456, MSANTD1, SNAP25-AS1, TMPO, AKR1B15, USP39, MIR99AHG, SRP14P2, CXCL6, LOC442427, TTYH3, CRIPT, KCNJ10, AL355097.1,
EME1, RPL36P20, PANK4, CCDC86, HRG, BOP1, AQP11, ENSG00000232857, RPL26P29, TNFSF14, ZFTRAF1, HILPDA, LOC124902105, CDRT7, MAPK4, ENSG00000178636, ENSG00000249522, VPS25, MARCHF7, PIGN, ENSG00000275981, ENSG00000228122, DHRS3, ENSG00000258230, SFTA2,
AC133919.2, RBMS3, CES2, NLRP5, MIR4472-2, FSCN3, PSMD7, ENSG00000280110, KRTCAP2, PCED1B, CRYBA1, SLAMF1, C17orf113, ENSG00000215034, SLC37A1, IPO8P1, MED10, LLGL2, MPZL1, MAN2B2, PHAX, SRSF12, PSMA3, DDN, ENSG00000254596,
PHF10, AC104564.4, AC105935.2, ENSG00000257681, RABL2A, H2AZP5, LOC105371956, ZC3H3, COG7, PSMD2, ENSG00000267032, AL161729.2, TBC1D3P2, ENSG00000229582, BACH2, FAM86MP, ENSG00000249345, RNA5SP423, INTS12, ZNF708, ENSG00000255838, ENSG00000264655, FAM227B, ACKR1, ENSG00000203761,
HESX1, UBAP2L, RN7SL116P, ZC3H7A, TTLL11-IT1, QTGAL, ENSG00000227015, AK5, GIPC2, KCNH2, RPL34P35, AC103739.2, KIAA1755, ENSG00000279737, CELF2-AS2, SCCPDH, METTL26, ADAMTS14, EFS, GABRG3, ENSG00000199730, LRR1, ENSG00000277447, ENSG00000189348, MEIKIN,
AC092941.2, PLEKHA8, TRIM56, INPP1, AC063947.1, ZNF385D-AS1, AL591721.1, NDC80, ANKRD34B, DHFR2, LIG3, ENSG00000223948, MRPL21, PRKAA2, AC027020.2, AL121985.1, AFG3L2, ENSG00000257376, PRR29-AS1, ENSG00000276868, WDR7, SNX15, ENSG00000280109, RPS3AP1, SUGT1P2,
MDFIC, EPM2AIP1, CXCL3, ENSG00000266486, BRPF3, ELOVL4, ENSG00000279908, ENSG00000254271, THAP12P3, MIR4746, ENSG00000226441, ENSG00000278914, LINC01474, LOC101927259, ARFGAP1, WDR76, AC120042.1, RN7SL302P, RAB3C, NDUFS7, TBCC, TRPV1, SHQ1, ENSG00000256171, AC106795.5,
AC010542.4, BNC2, TMEM40, MED7, MIR1260A, AL390816.1, AL096814.1, ENSG00000215049, DRC12, TENT4A, CFLAR-AS1, ENSG00000279061, MAGI2, STRIP1, GOSR1, AL008582.1, PAAF1, CYP2C18, AC084809.1, IKBKB, ORC5, HS1BP3, IGLVV-58, AC025947.1, JMJD4,
SLC5A2, ANKRD40CL, AC109992.2, APOBEC4, TXN, ZBED2, MYO3B-AS1, ENSG00000242272, FES, AC105393.2, ENSG00000268153, ENSG00000233711, NAB1, ABCA17P, IL36RN, LMF1, ENSG00000257924, MIR618, RCC1L, AC096996.2, LOC124905290, VPS51, RBM10, NXN, ENSG00000228242,
NCS1, RNU1-61P, ENSG00000241030, PACRG, H2BC4, DAP, VMP1, PTPN7, DEDD2, MRPS21, PXYLP1, ACOXL-AS1, MIR383, ENSG00000226055, TSGA13, ENSG00000278868, ENSG00000261635, AC024884.2, DPRXP3, OPRL1, MRPS14, ATP6V0C, AC090236.2, ANKRD18B, LOC124904039,
MGST2, ENSG00000215440, EIF4E2, SEC61A1, MIR548O2, NOL4L, AC018511.2, RN7SL402P, AL162426.1, ETV7, ENSG00000244061, WFDC6, RNF32-DT, AL137060.3, HNRNPD, RNU6-758P, RNA5SP104, TMEM39A, JKAMP, ALDOC, NUBPL, ENSG00000250474, BDH1, TMPRSS11F, ENSG00000261647,
ZBTB37, RNU2-48P, PCF11, CCN3, CITED4, SNX11, TSNAX, KATNB1, ENSG00000235563, TSTD1, DNAJC24, CACNG2, TXNDC15, EPDR1, BCDIN3D-AS1, ENSG00000243675, ENSG00000250900, SOX2-OT, AC104985.1, GNB1-DT, SPINK5, TMEM170A, MIR758, ACSBG2, AC131009.3,
ZSWIM5, ENSG00000259404, ENSG00000226549, AL157373.2, OC90, FOXP2, NFU1, RNU6-998P, CENPT, ENSG00000260537, LEFTY2, ENSG00000228293, NDUFB1P2, MTCO1P42, ENSG00000244490, CABIN1, ENSG00000256343, NR4A1, CHRNA2, AC004917.1, GDAP1, HCG22, ENSG00000258128, MIR4493, RN7SKP144,
ADAP1, SYN1, CHRNA6, FKBP4P6, C6, LOC101929536, DYNLT2B, ENSG00000279805, MPDU1, AC103858.2, RPL9P10, ENSG00000233848, LINC02107, SPECC1, ENSG00000230290, PCYOX1L, INTS4, ZNF570, ENSG00000270024, LOC105376219, AC090286.1, ALAS1, TEFM, ENSG00000260338, HNF1A-AS1,
AP006748.1, SYNGR1, CREG2, SMC4, CREB3L3, ENSG00000235088, LOC107985101, INA, TBX6, SSH2, ENSG00000232480, ANKS1A, NPIPB2, AL589843.1, ENSG00000237655, AC019185.2, AC023389.1, LCOR, TGM2, ZNRF3-AS1, FERMT2, SYNJ1, MIR6746, AC007570.1, GPRASP2,
ENSG00000228289, PDK4, ENSG00000280351, KIAA0930, NLRX1, NR1D2, USP45, RNU5A-6P, AC254633.1, CTDSPL2, IGHV1OR15-9, GPRIN2, MRFAP1L2, REST, PACSIN2, C11orf42, RFX5, TRPM1, ENSG00000230515, ENSG00000253605, LINC00536, ENSG00000219790, L3HYPDH, MPZL3, AC009495.3,
GMCL1P2, LOC100420254, MLKL, ENSG00000258357, GPR78, ENSG00000216813, ALOX15B, RNU4-21P, AC105020.6, APOA2, ENSG00000259609, ENSG00000259461, AC017053.1, HP, WDR55, GTF3C2-AS2, CCDC74B, AC009065.7, MIR335, ENSG00000233943, CRAT, ENSG00000266227, ENSG00000280893, CCDC157, ENSG00000254638,
AL596094.1, ENSG00000141979, TEX10, ENSG00000227905, TRAPPC3, GLDN, ENSG00000230185, RN7SL397P, UMOD, ENSG00000224908, PIK3CD-AS1, PSMC3IP, ENSG00000254275, MARF1, EXOC7, RFPL2, CNP, AC069079.1, SMIM15P2, LINC00208, LINC00661, ENSG00000215296, SNORD66, ENSG00000257433, ENSG00000270412,
ENSG00000227907, MT-TS2, ATP13A4, ENSG00000258038, AL355001.2, TECTB, AC000120.1, BMS1, LOC110467521, PHF12, KCNJ13, ENSG00000232032, AL137856.1, AP002840.2, NOC2L, TOM1L1, F2RL3, ENSG00000266885, AL161772.1, RARA, ENSG00000249141, CHMP1A, USP14, UBQLN2, ENSG00000258282,
DTNB, GLRX2, TENM3, MIR3681HG, WASL-DT, CFAP74, RIMS2, ENSG00000283224, SPACA3, SAP30BP, PTPRN2, ENSG00000256448, GOLM1, IGHV1-14, DCAF12, AC105398.1, ENSG00000254988, AL139240.1, ASB4, TRBV5-1, ENSG00000270868, DNM2, ZBTB7C, PANK3P1, ZNF395,
MGC16275, DNAJC9-AS1, ENSG00000277496, COL4A1, H2AC14, GPR12, POU2F1, VCP, PCSK4, TGM5, ENSG00000262352, AL133167.1, RN7SKP1, TRIO, AL390066.1, C5orf22, DDX31, AC008734.2, ZDBF2, RNF157-AS1, PLIN3, TSPAN14, ENSG00000214743, MIR4448, ENSG00000225727,
GPR176, ERRFI1, PCM1, MIR3153, AC040914.1, ENSG00000263368, ANG, PLPP5, RNU1-123P, RCBTB2, FABP3, PNLDC1, AL512791.1, TMEM143, RASGRP4, RPL13P5, ENSG00000004866, TSPYL5, HDHD5-AS1, AC006019.2, ABI1, AC103843.1, ENSG00000235079, OR10AD1, XRCC5,
THSD1, NOM1, MUC19, ARMC1, MIR5702, CKLF, ENSG00000278962, AGK, ENSG00000214190, STMP1, PLEKHA4, PPP1R9A-AS1, MESP2, PAPLN, PIP5K1C, AL034428.1, ENSG00000231027, DNM1L, IFRD1, ENSG00000225401, RD3L, CFAP184-OT1, CYP2D8P, PATE4, PCDH1,
SLC25A22, MYZAP, PCBP3, RNU6-1043P, GLYCAM1, TRAF7, FOXJ3, ENSG00000259232, DCD, ENSG00000275033, ENSG00000230618, MSL2, TPST2, ENSG00000259490, ZNF286A, C1orf146, TDRD15, ENSG00000253541, HERC1, EPHX4, MTND2P7, SLC16A9, FKBP7, SNED1, ENSG00000264066,
FAIM, SNORD35B, MIR449C, COX7A1, ENSG00000183688, PRKCSH, AC064805.1, FBXL8, ENSG00000275756, VTN, LOC107984643, ENSG00000267628, RDM1P5, ENSG00000226420, PICK1, AC114808.1, SNORD92, ENSG00000274173, CHRNB4, SMARCAD1, BBS4, ENSG00000173867, PPP1R2C, NOP14, EMG1-1,
GLYATL1-AS1, MRFAP1, LOC100419928, ENSG00000256852, MED6, RNU7-13P, PAFAH1B2, LOC730668, LOC101928965, TMEM179, ENSG00000267334, SSTR5-AS1, NLN, PLXDC1, PSMD10, ENSG00000249421, ENSG00000227702, ENSG00000277830, ENSG00000258477, ENSG00000235857, ADGRL2, ENSG00000273674, AC121757.1, ZNF653, AGAP2,
SLC2A1-DT, HMGCR, PIK3CA, ENSG00000257767, EIF4BP3, ENSG00000236229, USP7P1, SNORD105B, CTSZ, ENSG00000234946, RTN4IP1, AC024560.3, HIGD1C, ENSG00000266312, MFSD11, KBTBD3, SLAMF7, PIGB, SAMD15, DNAJC1, CIDECP1, AC023790.2, F10, SLITRK3, AL354977.2,
LINC01703, RCOR2, DDIAS, PTTG1IP2, ENSG00000232437, ENSG00000272389, RNU6-425P, ENSG00000273541, SLC35B3, ZNF510, ENSG00000279963, TAF6, PEX5L, AC068987.1, C17orf78, OR7E19P, LINC00847, SNX16, CPSF4, ID2-AS1, CEP72, RPL12P10, CCNO, CHURC1-FNTB, STAC2,
ENSG00000281760, BAIAP2, ZP1, BTG3, NPL, KRTAP12-1, RNU6-1201P, PTRH1, MEG3, PPP1R1C, BRD1, COPS5, MST1L, IFNA13, MED12, SCARF1, SERINC5, PSG4, ENSG00000273900, RPL31P4, CDC14A, ENSG00000256151, LOC101927993, OXA1L-DT, ENSG00000237964,
LINC02611, ZNF585B, RPSAP18, RAPGEF1, TICAM1, TRBV16, ENSG00000273433, RPL34P31, RNASE9, ZNF343, MTND1P34, OPN5, M6PR, ENSG00000249514, ENSG00000240291, A1BG, AC095057.2, ENSG00000216657, DNAJC7, ENSG00000226747, ILDR2, MAP3K8, DNAJB11, ATP5POP1, RPL34-DT,
LINC03235, PIP, TMED6, ENSG00000236105, TADA2B, ENSG00000280043, FAP, PRKRA, ARRDC2, LINC00567, FANCD2P2, RAB36, LINC02772, LRRC71, ENSG00000231808, ENPP7P9, AC022730.3, MGLL, STAG3L5P, DGKA, RN7SL645P, SPRTN, AC100830.3, CFL1, ENSG00000130703,
MLH3, AGPAT5P1, TEDC2, VWA8-AS1, AP001625.1, MCTS2, FAAP100, AL137246.2, CHMP4C, ATP1B1, ASB8, TOR1B, LINC01500, AL157392.4, MIR338, NMNAT1, ENSG00000250339, AC018541.1, RPL30P1, ENSG00000250634, RPL22L1, RN7SL794P, LOC124906144, AKR1E2, IGHV3-32,
PSMD7-DT, MRPL34, TCF25, ENSG00000235297, ENSG00000260274, ENSG00000225014, CFAP45, MT1IP, ENSG00000184612, RPS3P7, MARCKSL1, PRSS55, CFAP97P1, FAM117B, ENSG00000224988, KRT18P12, POU2F3, RN7SKP289, GPR132, ENSG00000274864, TSPAN16, RPL31P10, LIN37, HSD17B7, MAP3K9-DT,
GLIPR1L2, AC018358.1, AC064807.2, HUNK, LOC105371993, GPRC5D-AS1, BRD2, JARID2, MESP1, SAMD13, HOXB1, ENSG00000230992, CHEK2, AC100774.1, ENSG00000213620, U62317.2, GAR1, ZSCAN2, ENSG00000257820, PRORP, ENSG00000234406, PCDH18, ENSG00000279346, RPL24P8, SLC10A1,
STUM, AC092068.1, CMKLR1, ENSG00000270992, RNVU1-4, SLC25A5P1, ABHD1, SNORD116-26, ENSG00000229947, ULK1, WNT9A, GPR17, ENSG00000227133, ENSG00000254449, RPL7P16, RN7SKP62, CABP7, GYG1, AC008764.7, ENSG00000232305, CCDC137, GDF5, ARL6IP6, CFAP46, RNU2-37P,
WAPL-DT, ENSG00000260233, CCDC177, ENSG00000269896, ZNF284, CEP162, C17orf67, ENSG00000280449, DNAH10, ZCCHC4, ELP1, AL691403.2, ENSG00000264458, PLEKHA7, CYCSP53, BFAR, EEFSEC, BARX1-DT, SHTN1, ENSG00000202415, MMACHC, SH3GL1, LMX1B, ENSG00000240777, MRPS18B,
H1-9P, PPP6R2, ENSG00000249489, ENSG00000260441, ENSG00000260152, FGL1, ENSG00000255292, EEF1DP7, RNU6-1085P, ZNF808, ENSG00000248909, SRP14-DT, ENSG00000214853, ARHGAP42, CR848007.1, GPR162, AC134349.1, M1AP, RBL1, AL162391.1, BARX2, ENSG00000244088, ENSG00000257906, MIR762, TMEM223,
LDLRAD3, RBKS, ZNF850-DT, AC006441.3, CCT6P3, C9orf163, ENSG00000166272, ENSG00000226054, WDR82, ENSG00000271784, DDX39B, ENSG00000278872, GALK1, LINC01947, ENSG00000237522, POLG, AC005944.1, TSPAN10, AC092295.1, TLE2, CKMT2-AS1, RNA5SP270, ENSG00000251322, MIR4715, AC008735.1,
Y_RNA, ENSG00000270218, ENSG00000269038, LOC388282, ENSG00000270149, SMIM43, DCAF16, FNBP1L, ENSG00000234775, REXO5, PTBP3, NPEPPS, RPL35P6, NECTIN1, SYBU, CAT, SRRM4-AS1, AC010632.1, ELOVL2-AS1, ENSG00000217783, AL158817.1, RNF141, DEPDC5, PKP1, FIGN,
LINC00540, ENSG00000253135, TMPRSS4, SMUG1, SPPL3, ENSG00000279724, PRDM5, LIAS, RNU6-1222P, LRWD1, A1BG-AS1, NEMP2, PARD6G-AS1, TMEM263, TLN2-AS2, AP001628.2, ZNHIT1, TATDN2, NECTIN4, TRAF5, ENSG00000234894, ENSG00000230155, REEP3, MAF1, ENSG00000259557,
IARS2, CFAP97, ENSG00000230614, ENSG00000274212, KCTD21, TBC1D31, DEFB121, HNRNPDL, PKNOX2, AC093249.2, ENSG00000227376, CORIN-AS1, NAALAD2, LOC124900204, LINC00485, AL451007.2, MOB4, AC010335.1, ENSG00000254124, ENSG00000267591, AC010320.1, LOC100419668, ITGA9, AC007879.3, AC009137.2,
RNU6-301P, TTN, ENSG00000276828, CSF3R, ENSG00000225122, ENSG00000264345, B4GALT3, LINC01134, ENSG00000264058, ENSG00000230415, ENSG00000228161, ZNF829, LATS2, C21orf58, BNIP3P10, AC103996.2, CIRBP, SLC35A3, SGSM2, ENSG00000213400, ERCC3, C1orf54, RN7SL30P, LOC102724323, ENSG00000237687,
SPEM1, METTL21AP1, ENSG00000253618, CTTN, EML4, AC005899.8, CPSF7, AC090049.1, ZNF681, HTR1E, CLOCK, EVA1C, TBC1D28, ENSG00000263013, CNOT7, GALNT7-DT, PEX16, SLFN11, LINC01815, BCL2L11, XYLT2, ARID3C, RNA5SP384, PHC2, HENMT1,
ERI1, MAPK9, NPHP1, SPATA31G1, RNU6-1, MTMR4, PPBPP1, ELMOD1, FAM120A, ENSG00000116957, PTGES2, WNK3, BIRC6, ENSG00000225063, AC089987.2, AP003119.3, ABCA13, OGT, LINC01736, MRNIP-DT, AC078909.1, AC009159.1, AP001437.1, DNAJC28, ENSG00000239445,
DLGAP4, RPS6KL1, IFT25, SARNP, HMGN1P12, SCHIP1, AL356309.1, ENSG00000229682, CUTA, AC012506.2, CLP1, AL133481.3, ENSG00000267395, COMP, RC3H1, RN7SKP112, LINC00640, HIGD1B, RPL13, FAU, LDHD, SP6, AC004543.1, RNF34, CMTR1,
UBE2D1, EBLN3P, ENSG00000280128, MBTD1, MTMR14, GNG4, ZNF184, ENSG00000278513, KRT18P28, AC005324.2, CHSY1, ENSG00000257476, MECP2, DNAAF4-CCPG1, SHCBP1L, GNAO1-DT, ANKRD18FP, GPR33, POLR1HASP, AC005609.2, RAC3, CDHR3, SPAM1, APH1B, MCM4,
AL157944.1, EEIG2, ENSG00000240027, ENSG00000263606, B4GALNT3, LINC02284, TRBV5-5, IMPA2, CYP2A13, PCAT7, RPL23AP8, B3GALT5, SEMA4G, FHIT, ENSG00000245322, SPAG17, MATCAP1, EEF1B2, PLK5, LEPR, CATSPERT, IRAK1BP1, ENSG00000237663, KRT18P64, ENSG00000228572,
RPL36AP21, SNORD116-30, ENSG00000235043, WNT3, AC024267.6, LINC00964, GNGT2, ENSG00000239736, C5orf47, PRMT7, TTYH1, PAK2, ENSG00000262708, ENSG00000234863, LPCAT2BP, CUL7, RPS21, JMY, ENSG00000265453, AP000240.1, ENSG00000230731, ZNNT1, VPS45, CLEC2L, PELO,
CACNA2D4, PALD1, ENSG00000261832, PXMP4, RN7SKP273, HHIPL1, ENSG00000250106, LINC01145, GPR137B, KCTD19, BNIP2, SLC12A6, TWSG1-DT, VPS52, CCDC13-AS2, ENSG00000229785, FAXC, SPDYA, MIR4462, ENSG00000231907, AL355483.3, EIF4G1, AC090696.1, RN7SKP227, AC087749.2,
USP48, DNAH12, SSTR4, EIF3K, ENSG00000234175, SPATA33, ENSG00000248577, STAT4-AS1, ENSG00000233063, RUNX3, MAFF, ITGBL1, AURKBP1, RNU7-19P, ENSG00000232599, LINC03234, ZNF638, ORAI1, CRKL, RN7SL164P, IMPDH2, ARTN, LOC124905134, MAGI1-IT1, CCL4L2,
COX11, MIR103A2, ENSG00000234713, LOC392145, RPS2P39, ENSG00000238108, CYFIP2, ENSG00000260576, ENSG00000213962, ENSG00000227436, KLF13, SPOUT1, ENSG00000253966, NATD1, OSGIN2, EIF3J-DT, RNA5SP288, NR1I2, ENSG00000223745, ENSG00000244513, ADIG, SRGAP2, ZNF366, MIR7-3, ARHGAP29-AS1,
H1-2, AL354718.2, COPB2, ZSWIM4, GNL2P1, USP41P, TBC1D4, MTA1, SNRPF, ZC4H2, GNAI2P2, EIF2B3, DAZAP2, PCID2, RBM24, ENSG00000237382, ENSG00000271253, CTCFL, ENSG00000280042, MIR584, AL135787.1, RPL21P34, TDRKH, ENSG00000242068, RDH11,
CRB3P1, AC011379.1, CYP4A27P, LINC00929, AC092924.1, AHCYL2, SHANK2-AS1, CCSER2, ENSG00000242925, RN7SL670P, AC022165.1, ENSG00000283196, ANKRD37, SRFBP1, ENSG00000224426, SNCAIP-AS3, PLEKHA8P1, MTND3P21, B4GALNT1, AC239802.1, ENSG00000226520, TRGV4, MYBL1, AL390718.1, RNU6-605P
